# dopamine biosynthetic process from tyrosine

Organism: Sus scrofa
Source: Gene Ontology annotations
Aspect: biological process
Evidence codes: IBA biological aspect of ancestor

The chemical reactions and pathways resulting in the formation of dopamine (3,4-dihydroxyphenylethylamine) from L-tyrosine, via the metabolic precursor 3,4-dihydroxy-L-phenylalanine (L-dopa). Dopamine is a catecholamine neurotransmitter and a metabolic precursor of norepinephrine and epinephrine.

Genes annotated directly (1):
- TH (tyrosine hydroxylase): involved in, IBA

Identifier: GO:0006585
Synonyms: dopamine anabolism from tyrosine; dopamine formation from tyrosine; dopamine synthesis from tyrosine
Parent terms: is a dopamine biosynthetic process
